# Wheezing

Organism: Homo sapiens
Source: DisGeNET, all sources
Class: Sign or Symptom

Score 0.3 or more (2):
- GSTP1 (glutathione S-transferase pi 1)
- IL4 (interleukin 4)

Score 0.1 to 0.3 (5):
CFTR, SCNN1A, SCNN1B, SCNN1G, DNAH1

Score below 0.1, mostly text-mined (125):
IL10, TNF, GSTM1, IL13, ADRB2, CXCL8, HPGDS, CRP, GSTT1, IL4R, CCL5, SCGB1A1, ORMDL3, SLCO6A1, COPD, GSTK1, CD14, IL6, RNASE2, VEGFA, GSDMB, CDHR3, CEL, FLG, IFNG,
IL5, MBL2, MTHFR, CCL2, TLR2, TLR3, TLR4, SLC27A5, WDHD1, DPP10, ADAM33, PARP9, ABO, ADA, AGXT, ALOX12, CCND1, BDNF, CAT, MS4A1, MS4A3, CHI3L1, CHUK, COL4A5, CTLA4,
CYP1A1, CYP27B1, ACE, EGF, EPHX1, GABPA, NR3C1, GSTM2, IKBKB, IL1B, IL1RAP, IL2RA, IL3, IL9R, IL11, CXCL10, INSRR, ISG20, LBR, SMAD3, MC4R, MMP9, MUC5AC, MUC7, NFE2L2,
NFKBIA, NFKBIB, ORM1, SERPINA1, PRF1, PRKCA, EIF2AK2, PTGDR, REN, RNASE3, STAT6, TBXA2R, TGFB1, TLR1, VDR, TRPV1, CFLAR, IL33R, TLR6, SPINK5, IKZF3, RRS1, TNFRSF13B, SMUG1, IL19,
IL20, PHF11, TLR9, KRT20, FEV, KLK15, TRPV4, FTO, SLC2A10, TLR10, TSLP, IL33, TRIM9, TMEM18, GNPDA2, TRIM69, TICAM1, PM20D1, IFNL2, IL31, SCGB1D4, MIR21, PLF, SFTPA1, LOC102723971

UMLS: C0043144
